Organism: Homo sapiens
Source: Enrichr library Elsevier Pathway Collection
Set type: genes taking part in a curated pathway
Resource: http://www.transgene.ru/disease-pathways/

Genes (15):
- KNG1 (kininogen 1)
- PTGS2 (prostaglandin-endoperoxide synthase 2)
- ACE (angiotensin I converting enzyme)
- SIRT1 (sirtuin 1)
- BDKRB2 (bradykinin receptor B2)
- HMGCR (3-hydroxy-3-methylglutaryl-CoA reductase)
- MT-CO1 (mitochondrially encoded cytochrome c oxidase I)
- FKBP1A (FKBP prolyl isomerase 1A)
- TNF (tumor necrosis factor)
- DEPTOR (DEP domain containing MTOR interacting protein)
- AHR (aryl hydrocarbon receptor)
- MTOR (mechanistic target of rapamycin kinase)
- ACADL (acyl-CoA dehydrogenase long chain)
- SIRT7 (sirtuin 7)
- SIRT3 (sirtuin 3)

Gene set: Longevity Related Drugs
